negative regulation of NF-kappaB transcription factor activity (GO:0032088)
Homo sapiens, miEAA, GO Annotations mature

microRNAs (7):
hsa-miR-27a-5p, hsa-miR-138-5p, hsa-miR-16-5p, hsa-miR-140-5p, hsa-miR-15a-5p, hsa-miR-30c-2-3p, hsa-miR-21-3p
